regulation of muscle contraction
Rattus norvegicus, Gene Ontology annotations

Any process that modulates the frequency, rate or extent of muscle contraction.

Identifier: GO:0006937
Parent terms: is a regulation of muscle system process
Regulates: regulates muscle contraction
Child terms with annotated genes: regulation of smooth muscle contraction (82); regulation of striated muscle contraction (111); regulation of muscle filament sliding (4); negative regulation of muscle contraction (42); positive regulation of muscle contraction (57)
Aspect: biological process
Evidence codes: IEA electronic annotation; IMP mutant phenotype; ISO sequence orthology

Genes annotated directly (3):
- Tnnc1 (troponin C1, slow skeletal and cardiac type): involved in, ISO
- Tnnc2 (troponin C2, fast skeletal type): involved in, IEA; ISO
- Kcna1 (potassium voltage-gated channel subfamily A member 1): involved in, IMP PMID:22206926

Genes annotated directly: involved in, IEA (6):
- Adra1a (adrenoceptor alpha 1A)
- Adra1b (adrenoceptor alpha 1B)
- Atp2a2 (ATPase sarcoplasmic/endoplasmic reticulum Ca2+ transporting 2)
- Tnnt1 (troponin T1, slow skeletal type)
- Tnnt2 (troponin T2, cardiac type)
- Tnnt3 (troponin T3, fast skeletal type)

Genes annotated directly: acts upstream of or within, ISO (5):
Anxa6, Atp1a2, Chrna3, Prkca, Tnni3

Further genes annotated to more specific terms (179):
C3 Bin1 Irag1 Casq1 Dmd Mir30e Hdac4 Gja5 Calm1 Kit Npnt Cttn P2rx1 Eno1 Ctnna3 Srf Calhm5 Kcnma1 Adrb1 Dock5 Tacr3 Ptgs1 Rgs2 Smad7 AABR07005775.1
Oxt Gnas Adgrd1 AABR07006724.1 Itga2 Pkp2 Edn3 Sri Akap9 Fkbp1b Ucn Lck Tmem38b Ins2 Gsto1 Calm3 Mir133a1 Pde4d Chga Fkbp1a Gstm2 Mir448 Dmpk Edn1 Zc3h12a
Atp2b1 Gstm7 Chrm2 Adrb3 Actn3 Clic2 Oxtr F2r Dbn1 Nkx2-5 Map2k1 Chrm3 Spx Gucy1a1 Mir1 Edn2 Stc1 Agrn Rnf207 Ace2 Slc9a1 Ghsr Kcnj2 Stub1 Ptger3
Adrb2 Ptafr Sod1 Dock4 Fxyd1 Hsp90aa1 Arhgap42 Oxgr1 Cacna1h Mylk Ptger2 Sphk1 Bmp10 Cav1 Pgr Camk2d Ghrl Calcrl Mybpc3 Ank2 Calm2 Pln Chrnb4 Dsg2 Dsc2
Trdn Setd3 Dsp Tacr2 Prkd1 Adora2b Htr7 Fgf13 Rhoa Atp2a1 Ptger4 Trpc1 Calca Myh7b Ccn2 Mylk2 Ryr2 Pde4b Hcn4 Myh7 Atp1b1 P2rx4 Rem1 Mir200c Sumo1
Jup Grk2 Shc1 Ada Gata4 Cacna1c Trpm4 Asph Flt1 Mir153 Tmem38a Scn5a Rrad Dlg1 Adra2a Pde5a Mir21 Adora1 Mir1a-1 Ehd3 Rangrf Ptgs2 Cav3 Nppa Arg2
Nmu Kcnq1 Scn4a Strit1 Nr4a1 Casq2 Zdhhc21 Trpv4 Gper1 Pawr Scn10a Prkg1 Tnni3k Myl3 Atp1a1 Slc8a1 Adcy10 Slc8a3 Bdkrb1 Adra2b Npy2r Adra2c Akap6 Abat Myocd
Tbxa2r Smtn Tacr1 Prok2
